# Alpha crystallin/Heat shock protein

Organism: Homo sapiens
Source: Harmonizome dataset InterPro Predicted Protein Domain Annotations
Set type: protein domain
Association: protein-protein domain associations by sequence similarity to domain signatures
Measurement: association by computational motif search

Genes (8):
- CRYAB (crystallin alpha B)
- HSPB1 (heat shock protein family B (small) member 1)
- HSPB2 (heat shock protein family B (small) member 2)
- HSPB3 (heat shock protein family B (small) member 3)
- HSPB6 (heat shock protein family B (small) member 6)
- HSPB7 (heat shock protein family B (small) member 7)
- HSPB8 (heat shock protein family B (small) member 8)
- LOC102724652 (crystallin alpha A2)

Link: https://www.ebi.ac.uk/interpro/entry/IPR001436
